Gollop-Wolfgang complex ORPHA:1986
Homo sapiens, Enrichr library Orphanet Augmented 2021

Set type: genes associated with a disease
Resource: http://www.orphadata.org/

Genes (101):
SLC29A4P2, AC062022, GPR6, AC092570, CCK, OR5AH1P, SRGNP1, NGB, CYCSP8, NEK4P2, BPIFB5P, AC138647, BNIP3P32, HTR5A, NTSR2, SNCB, GABRD, PABPC1L2B, CRYGB, FGF4, OPALIN, HRH3, CCKBR, KCNK4, AC110754,
PDLIM1P2, RPRML, AC136896, VSTM2B, FAM163B, RPSAP35, NEUROD6, OR14I1, CBLN4, LY6L, CHRNA4, MED15P5, OTOS, GABRA5, POM121L13P, DBIP1, EIF4E1B, MMD2, DLEC1P1, PRKCG, CCDC92B, IQCF4P, FAM120A2P, RPL30P16, KHDC3L,
TMEM278, NPBWR2, RTP1, MTHFD2P2, NDUFA5P6, IRX1P1, RPL17P35, TCEAL6, C1QL2, LPCAT2BP, BX842568, AC144838, GSC2, TRIM51DP, RIT2, PRKAR1B, DPPA5, SPPL2C, AP000438, SNAPC5P1, SSTR4, HTR1A, HNRNPDLP4, AC006466, SOHLH1,
SEPHS1P6, AC152010, AF228730, CTBP2P5, ARSFP1, TPRX2, MOS, MED28P8, RPL31P54, AC004004, MAG, KCNJ4, PFN3, ABCD1P5, ZNF646P1, AC092013, BHLHA9, RESP18, HMGA1P7, DMRTB1, AC007326, CRYGEP, SERPINE4P, IFNA12P, TMEM235,
CRYGFP
